nucleotide-sugar metabolic process
Caenorhabditis elegans, Gene Ontology annotations

The cellular chemical reactions and pathways involving nucleotide-sugars, any nucleotide-carbohydrate in which the distal phosphoric residue of a nucleoside 5'-diphosphate is in glycosidic linkage with a monosaccharide or monosaccharide derivative.

Identifier: GO:0009225
Synonyms: nucleotide-sugar metabolism
Parent terms: is a nucleoside phosphate metabolic process; is a carbohydrate derivative metabolic process
Child terms with annotated genes: UDP-alpha-D-glucose metabolic process (5); UDP-N-acetylglucosamine metabolic process (6); nucleotide-sugar biosynthetic process (17); GDP-mannose metabolic process (7); UDP-D-xylose metabolic process (2); GDP-L-fucose metabolic process (5); UDP-glucuronate metabolic process (1)
Aspect: biological process
Evidence codes: IBA biological aspect of ancestor; IDA direct assay; IEA electronic annotation; IMP mutant phenotype

Genes annotated directly (3):
- parg-1 (Poly(ADP-ribose) glycohydrolase 1;poly(ADP-ribose) glycohydrolase): involved in, IDA PMID:17188026; IMP PMID:17188026; IBA
- parg-2 (Poly(ADP-ribose) glycohydrolase 2): involved in, IDA PMID:17188026; IMP PMID:17188026; IBA
- bus-5 (dTDP-D-glucose 4,6-dehydratase): involved in, IEA

Further genes annotated to more specific terms (23):
bre-1 C05C8.7 C26D10.4 D1005.2 F52B11.2 ger-1 gfat-1 gfat-2 gmd-2 gna-1 gna-2 K03H1.13 let-268 pgm-3 rml-1 sqv-1 sqv-4 sqv-6 T03F6.3 tag-335 uggt-1 uggt-2 ZK632.4
